Wolffian tumor
Homo sapiens, Enrichr library Rare Diseases AutoRIF Gene Lists

Set type: genes associated with a disease
Resource: https://amp.pharm.mssm.edu/geneshot/

Genes (13):
- BRAF (B-Raf proto-oncogene, serine/threonine kinase)
- CD99 (CD99 molecule (Xg blood group))
- CDKN2A (cyclin dependent kinase inhibitor 2A)
- CTNNB1 (catenin beta 1)
- GSTP1 (glutathione S-transferase pi 1)
- KDR (kinase insert domain receptor)
- KIT (KIT proto-oncogene, receptor tyrosine kinase)
- NCAM1 (neural cell adhesion molecule 1)
- PAX2 (paired box 2)
- PAX8 (paired box 8)
- PIK3CA (phosphatidylinositol-4,5-bisphosphate 3-kinase catalytic subunit alpha)
- TP53 (tumor protein p53)
- WT1 (WT1 transcription factor)
